Relations of Homo sapiens DOK7 in curated interaction databases, through Pathway Commons

DOK7 interacts with APPL1 (IntAct/BioGRID) [PMID 25814554]; BCAR1 (BioGRID) [PMID 28808245]; CRK (IntAct/BioGRID) [PMID 25814554]; EFEMP2 (IntAct/BioGRID) [PMID 32296183]; EFHC1 (IntAct/BioGRID) [PMID 25814554]; GABARAPL2 (IntAct) [PMID 20562859]; MPZL1 (BioGRID) [PMID 25814554]; MUSK (HPRD) [PMID 16917026]; YPEL3 (BioGRID) [PMID 25814554].